# congenital disorder of glycosylation

Organism: Homo sapiens
Source: Rat Genome Database disease ontology annotations
Evidence codes: IAGP association of genotype and phenotype; ISS sequence or structural similarity

A carbohydrate metabolic disorder that involves deficient or defective glycosylation of a variety of tissue proteins and/or lipids.

Genes annotated directly (17):
- ALG1 (ALG1 chitobiosyldiphosphodolichol beta-mannosyltransferase): IAGP from ClinVar; IAGP from ClinVar PMID:14709599; IAGP from ClinVar PMID:16199547; 7 more
- ALG13 (ALG13 UDP-N-acetylglucosaminyltransferase subunit): IAGP from ClinVar PMID:25741868; IAGP from ClinVar PMID:33734437
- ALG3 (ALG3 alpha-1,3- mannosyltransferase): IAGP from ClinVar PMID:25741868
- B4GALT1 (beta-1,4-galactosyltransferase 1): susceptibility, IAGP PMID:11901181
- DPAGT1 (dolichyl-phosphate N-acetylglucosaminephosphotransferase 1): IAGP from ClinVar; IAGP from ClinVar PMID:12872255; IAGP from ClinVar PMID:22742743; 3 more
- EDEM3 (ER degradation enhancing alpha-mannosidase like protein 3): IAGP from ClinVar PMID:25741868
- MAN2B2 (mannosidase alpha class 2B member 2): IAGP from ClinVar PMID:31775018
- MPDU1 (mannose-P-dolichol utilization defect 1): IAGP from ClinVar
- NUS1 (NUS1 dehydrodolichyl diphosphate synthase subunit): IAGP from ClinVar PMID:25066056
- OGT (O-linked N-acetylglucosamine (GlcNAc) transferase): ISS from MouseDO
- PGM1 (phosphoglucomutase 1): IAGP from ClinVar PMID:25741868; IAGP from ClinVar PMID:28492532
- PMM2 (phosphomannomutase 2): IAGP PMID:10066032; IAGP from ClinVar PMID:10386614; IAGP PMID:11058896
- RPN2 (ribophorin II): IAGP from ClinVar PMID:25741868; IAGP from ClinVar PMID:28492532
- SLC35A2 (solute carrier family 35 member A2): IAGP from ClinVar PMID:25741868
- SRD5A3 (steroid 5 alpha-reductase 3): IAGP from ClinVar PMID:17576681
- SSR3 (signal sequence receptor subunit 3): IAGP from ClinVar
- TUSC3 (tumor suppressor candidate 3): IAGP from ClinVar; IAGP from ClinVar PMID:25741868; IAGP from ClinVar PMID:28492532

Further genes annotated to more specific terms (63):
- DUS4L-BCAP29 (DUS4L-BCAP29 readthrough)
- DPM1 (dolichyl-phosphate mannosyltransferase subunit 1, catalytic)
- COG1 (component of oligomeric golgi complex 1)
- MAGT1 (magnesium transporter 1)
- DOLK (dolichol kinase)
- EXT2 (exostosin glycosyltransferase 2)
- STT3B (STT3 oligosaccharyltransferase complex catalytic subunit B)
- DPM2 (dolichyl-phosphate mannosyltransferase subunit 2, regulatory)
- IGFALS (insulin like growth factor binding protein acid labile subunit)
- DDOST (dolichyl-diphosphooligosaccharide--protein glycosyltransferase non-catalytic subunit)
- GET4 (guided entry of tail-anchored proteins factor 4)
- SSX1 (SSX family member 1)
- STX5 (syntaxin 5)
- ALG10 (ALG10 alpha-1,2-glucosyltransferase)
- ALG2 (ALG2 alpha-1,3/1,6-mannosyltransferase)
- DPM3 (dolichyl-phosphate mannosyltransferase subunit 3, regulatory)
- GALNT2 (polypeptide N-acetylgalactosaminyltransferase 2)
- ALG6 (ALG6 alpha-1,3-glucosyltransferase)
- FCSK (fucose kinase)
- STT3A (STT3 oligosaccharyltransferase complex catalytic subunit A)
- SLC35A1 (solute carrier family 35 member A1)
- COG4 (component of oligomeric golgi complex 4)
- AP4E1 (adaptor related protein complex 4 subunit epsilon 1)
- ALG9 (ALG9 alpha-1,2-mannosyltransferase)
- GMPPA (GDP-mannose pyrophosphorylase A)
- COG2 (component of oligomeric golgi complex 2)
- COG3 (component of oligomeric golgi complex 3)
- MGAT2 (alpha-1,6-mannosyl-glycoprotein 2-beta-N-acetylglucosaminyltransferase)
- RFT1 (RFT1 glycolipid translocator homolog)
- IGF1 (insulin like growth factor 1)
- COG8 (component of oligomeric golgi complex 8)
- SLC37A4 (solute carrier family 37 member 4)
- SLC35C1 (solute carrier family 35 member C1)
- CACNA1D (calcium voltage-gated channel subunit alpha1 D)
- CAD (carbamoyl-phosphate synthetase 2, aspartate transcarbamylase, and dihydroorotase)
- DPH1 (diphthamide biosynthesis 1)
- ALG12 (ALG12 alpha-1,6-mannosyltransferase)
- SCAF4 (SR-related CTD associated factor 4)
- COG6 (component of oligomeric golgi complex 6)
- MOGS (mannosyl-oligosaccharide glucosidase)
- VMA22 (vacuolar ATPase assembly factor VMA22)
- SLC39A8 (solute carrier family 39 member 8)
- ELAC2 (elaC ribonuclease Z 2)
- ATP6AP2 (ATPase H+ transporting accessory protein 2)
- TMEM165 (transmembrane protein 165)
- ALG11 (ALG11 alpha-1,2-mannosyltransferase)
- CEP290 (centrosomal protein 290)
- FUT8 (fucosyltransferase 8)
- DICER1 (dicer 1, ribonuclease III)
- IGFBP3 (insulin like growth factor binding protein 3)
- MPI (mannose phosphate isomerase)
- DHRSX (dehydrogenase/reductase X-linked)
- IGF2 (insulin like growth factor 2)
- CAMLG (calcium modulating ligand)
- VMA12 (vacuolar ATPase assembly factor VMA12)
- UGGT1 (UDP-glucose glycoprotein glucosyltransferase 1)
- COG7 (component of oligomeric golgi complex 7)
- SSR4 (signal sequence receptor subunit 4)
- COG5 (component of oligomeric golgi complex 5)
- ALG8 (ALG8 alpha-1,3-glucosyltransferase)
- ATP6V0A2 (ATPase H+ transporting V0 subunit a2)
- DUS4L (dihydrouridine synthase 4 like)
- ATP6AP1 (ATPase H+ transporting accessory protein 1)

Identifier: DOID:5212
Synonyms: carbohydrate-deficient glycoprotein syndrome; carbohydrate-deficient glycoprotein syndromes; congenital disorders of glycosylation
Parent terms: is a physical disorder; is a carbohydrate metabolic disorder
Child terms with annotated genes: congenital disorder of glycosylation type I (41); congenital disorder of glycosylation type II (34); developmental and epileptic encephalopathy 50 (1); alacrima, achalasia, and impaired intellectual development syndrome (1); Congenital Disorder of Glycosylation with Defective Fucosylation (2); Gillessen-Kaesbach-Nishimura Dysplasia (1); SEIZURES, SCOLIOSIS, AND MACROCEPHALY SYNDROME (1)
